Organism: Homo sapiens
Source: Harmonizome dataset GeneRIF Biological Term Annotations
Set type: biological term
Association: gene-biological term associations from literature-supported statements describing functions of genes
Measurement: association by literature curation

Genes (198):
LIF, RAB9A, TRIM21, MBNL1, MAPK14, CFTR, DRD3, CCNE1, MAP1LC3A, DIXDC1, YWHAE, BCL2L11, GMPS, LMNA, STAT1, CNOT8, S100A4, GAPDH, ATXN3, BRCA1, YTHDC1, PRKCA, TARDBP, PLD3, PRKCD,
ADAMTS1, TGM2, TMSB10, PTPN1, MCL1, IFNA1, DYNLL1, ATXN7, HTT, PRKN, DUSP5, ABCB1, JMY, ITGA3, ATP2A3, BIK, RELA, ERBIN, OSBPL7, CHRM2, IGFBP4, ITGA2, CTC1, AURKA, LCN2,
PEA15, ADRB2, OPA1, CHEK1, SMAD4, TGFBR3, IL6, TP73, SOD1, APP, GOSR1, NTF4, NPC1, KIFAP3, BCL11B, CCND2, GABARAPL2, MDM2, APLP1, BAX, EGFR, RACK1, COBL, UCP2, IGF1R,
HSF1, OGT, LRP5, SOD2, EP300, HSPA5, NR4A1, CDK1, CDH1, CCL2, YAP1, CHRM1, CAMK4, HAMP, STAT3, FUS, NDEL1, TNF, INSR, FOXO1, KEAP1, ADIPOQ, IL10, MICA, TP53,
CASP3, NEWENTRY, NFKBIA, CCL11, ACKR2, KLRK1, HDAC2, SYT1, HDAC1, COMT, DICER1, HSPB1, FLNA, CDKN1B, PTRH2, STN1, PIAS3, HMOX1, NUTM1, KRT23, PPARG, CCNB1, TEAD1, LTF, XRCC5,
FLT1, NEAT1, CCKAR, VPS4A, IGF2, AKT1, PIK3CG, IL4, PML, CD209, ADRB1, TP63, CAV1, ERBB2, NOTCH1, LATS1, NFE2L2, MIR122, UCP3, CXCR3, TERT, LDLR, CASP8, ELAVL1, DRD2,
PRKCZ, VEGFA, BASP1, ERBB4, TEN1, TLX1, WWOX, RAPGEF3, RAN, IRF9, MMP7, ITGB1, BST2, ARSB, HSPA9, JUN, CDKN2A, PTEN, NPC2, IL33R, SMAD3, IPO5, COL4A3, ZNF239, CCR3,
STAT2, PLEC, PLCB2, JUNB, SNCA, CXCL10, AURKB, GZMB, CLU, PABPC1, BRD4, CXCL11, BNIP3, ALAS1, CAV3, PRKCG, CXCL8, BCL2, MAPKAPK2, RHOA, BAD, SORBS1, STAT6

Gene list: sequestration
